Organism: Homo sapiens
Source: DisGeNET, all sources
Class: Congenital Abnormality

Score 0.1 to 0.3 (7):
GLI2, OTX2, POU1F1, PROP1, SOX3, HESX1, LHX4

Disease: Ectopic anterior pituitary gland
UMLS: C4022751
